ERLIN2 (Homo sapiens): relations recorded in MSigDB transcription factor motif sets

ERLIN2 has its expression controlled by CREB1; FOXN1; MAF; MYOD1; REPIN1; SP1; STAT5A; TFAP4; TLX2.